# ZNF735 (zinc finger protein 735)

Organism: Homo sapiens
Source: ChEA3 tissue library, innate immunity
Content: genes co-expressed with the factor in samples of this tissue

Co-expressed genes (300):
DDX39BP1, MTND3P2, EXTL2P1, RP11-344N17.6, CLUHP11, CH17-60O17.4, OR10Q2P, AC114812.5, RP11-678B3.1, RP11-782E2.2, HIGD1AP3, RP11-927P21.11, RP11-21I4.2, OR51B8P, RPL7P13, PPIAP1, AC006483.5, KRT8P49, PRAMEF18, VN1R71P, RP11-707M1.7, EEF1A1P20, RPL5P27, RPL7P30, MTND5P20,
RP11-146E13.5, RP11-166B2.9, RP11-680G24.7, RP11-958N24.4, RP11-157L3.6, RNF186, TPT1P13, PKP3, RP11-290L1.6, RP5-831C21.1, CLDN5, CTB-23I7.2, HES2, RP11-144C9.1, RGS9BP, RP11-959F10.5, RP11-416N13.1, SEPTIN7P3, RP4-551E13.2, RP11-347C18.4, PTH2, SMARCE1P7, AL121578.5, RP11-424M22.1, RP11-133N21.12,
DHDH, IPO7P1, ECRG4, RP11-712C19.1, CNNM4, EEF1A1P37, RPL7P59, RP11-325K19.3, RP11-467J12.3, RPL7AP7, ISCA1P4, UBE2Q2P10, MADD, TSC22D1, RPL12P19, RPS24P16, PAQR5, HSBP1P1, NOBOX, RP11-281J9.1, CTSL3P, CBX3P1, PRSS56, GDI2P1, LIPJ,
AC004870.5, RPS20P24, SERBP1P5, WBP1LP1, POPDC3, RPL7AP25, RP11-119F7.3, CTA-215D11.4, RP11-259P15.3, SETSIP, PRSS59P, RPL23P11, NUTF2P3, RPL5P32, HSPA8P7, RP11-237P21.1, RPL7P38, YWHABP1, ME2P1, RP11-386I14.3, CTD-2345H1.1, NPM1P9, EEF1A1P8, GTF2IP8, RP11-466F5.9,
CTC-463N11.1, GAPDHP67, RP1-276J11.2, EEF1A1P21, RP3-461F17.2, RP3-486D24.1, HNRNPCP9, RPL18AP14, RAD23BP1, RPL7P23, RP11-268I9.1, USP12PX, RP11-14C10.2, RP3-329A5.1, AKR1B1P6, NPM1P13, RP5-988G15.1, RP11-175E9.2, RP11-69M1.3, RPL5P20, HSPA8P16, AC007563.4, NPM1P46, AC018735.1, BTF3P4,
CPD, RAB9AP4, CCPG1, PABPC1P10, RPL21P17, ENTPD5, AC016772.4, HMGB1P42, RP11-791G16.5, GNAQP1, HADHAP1, RP11-611L7.2, RP11-174F8.1, RP1-212G6.4, PSMB7P1, FKBP4P1, AC091180.1, RP11-568G20.2, SUMO2P6, RPL21P127, SETP8, NDFIP2, RP11-277B15.1, RPL5P18, RPL5P11,
RAB5CP2, MBD3L4, RP11-81H14.3, RPL5P23, RP11-254G11.1, PAPLN, RP11-278L15.6, RP11-550I15.1, RPL7L1P13, HNRNPFP1, EEF1A1P19, AC104297.1, ACTG1P15, RPL7AP33, P2RX7, EXOC7P1, RP11-159H20.3, SNRPEP6, BRIX1P1, RPS12P5, HSPE1P9, AKR1B1P2, PDCD5P1, GAPDHP58, MTND5P31,
RP11-685B14.1, RP11-382N13.3, HSPD1P7, RP11-365O16.5, TMEM38B, KRT81, TRMT112P3, EIF3IP1, MB, RP11-278I4.1, EEF1A1P33, RP11-496I2.5, FSCN1P1, RPL12P26, RP11-144C15.2, TPT1P3, RPL5P30, RP11-844P9.4, HSPA8P4, NAP1L4P3, H2AC6, YBX3P1, RP11-699A7.1, CCDC87, SNRPCP8,
DDX18P6, AC012671.2, RPL7P27, CCL1, PRSS46P, PAICSP4, MGST1, BTF3P2, RP11-348M3.2, PPIAP9, CCT6P4, AC004692.5, IL9R, GAPDHP69, LA16C-60G3.8, PSD3, PTPN2P1, PHB1P2, RP4-570O12.2, AC017079.4, HNRNPCL2, RPL21P24, NBEAP3, RP11-345K20.2, AP000436.4,
NPM1P51, RP11-100N21.1, USP12PY, CBX3P9, CTSLP4, SCDP1, DUXAP6, EEF1B2P7, RP11-476M19.1, HNRNPCP2, EEF1A1P9, ELOCP3, PIERCE2, AC006445.7, RP11-402G3.4, LYPLA1P2, PFN1P12, GJE1, AL031601.5, VDAC1P5, RP11-832N8.1, RP11-310A13.2, RP11-432F4.2, HSPD1P16, OR2A42,
OSTCP2, EEF1A1P14, PSMD10P3, MRPL3P1, EIF5AP4, RPL17P49, RP11-501C14.9, NPM1P14, RP11-613M10.8, RPF2P1, RP11-347H15.5, TUBBP2, RP11-33A14.3, KB-1589B1.4, AC009414.1, RPL7AP58, CLNS1AP1, RP11-212F11.1, RPS6P21, EIF1P3, PDCL3P7, CTSLP1, FABP5P2, COX4I1P1, HMGB3P8,
MINDY3, RP11-713C19.2, SETP6, RP11-76N22.1, RPL18P11, ARHGEF34P, ARSD, NPM1P28, RPSAP55, RP5-878I13.1, BTF3P10, NMT2, RP11-425L10.1, YWHAQ, RSL24D1P1, ACTBP8, RP11-262H14.11, GOLGA6L11P, ACO1, HSPA8P18, EEF1A1P25, RP11-242C24.2, AC104306.4, RPS2P35, MINPP1
